# amino acid transmembrane transport

Organism: Aspergillus nidulans FGSC A4
Source: Gene Ontology annotations
Aspect: biological process
Evidence codes: IBA biological aspect of ancestor

The process in which an amino acid is transported across a membrane.

Genes annotated directly: involved in, IBA (43):
ANIA_01101 ANIA_01199 ANIA_01505 ANIA_01581 ANIA_01631 ANIA_01659 ANIA_02074 ANIA_02201 ANIA_02468 ANIA_02560 ANIA_02781 ANIA_02821 ANIA_03207 ANIA_03287 ANIA_03359 ANIA_03876 ANIA_04328 ANIA_04428 ANIA_04477 ANIA_04604 ANIA_04649 ANIA_05678 ANIA_05890 ANIA_06118 ANIA_06442
ANIA_07242 ANIA_07243 ANIA_07777 ANIA_07916 ANIA_08026 ANIA_08279 ANIA_08538 ANIA_08556 ANIA_08816 ANIA_09033 ANIA_09174 ANIA_09280 ANIA_09300 ANIA_09490 ANIA_10319 ANIA_10338 ANIA_10825 prnB

Further genes annotated to more specific terms (29):
- ANIA_10166 (PQ-loop repeat-containing protein)
- ANIA_02876 (uncharacterized protein)
- ANIA_07766 (uncharacterized protein)
- ANIA_10804 (battenin family protein)
- ANIA_01766 (uncharacterized protein)
- ANIA_03195 (putative 2-ketogluconate transporter)
- ANIA_07671 (putative mitochondrial carrier protein)
- ANIA_02531 (putative MFS multidrug transporter)
- ANIA_03888 (MDR family MFS transporter)
- atg22-1
- ANIA_04941 (PQ-loop repeat-containing protein)
- ANIA_10445 (sideroflexin family transporter)
- ANIA_00201 (putative MFS multidrug transporter)
- atg22-2
- ANIA_05720 (PQ loop repeat-containing G-protein coupled receptor gprJ)
- ANIA_00275 (putative L-cystine transporter)
- ANIA_03665 (sulfate transporter family protein)
- ANIA_06782 (dicarboxylate/amino acid:cation symporter)
- ANIA_05876 (MFS transporter)
- ANIA_08340 (uncharacterized protein)
- ANIA_10172 (putative mitochondrial 2-oxodicarboxylate carrier protein)
- ANIA_08785 (citrin)
- ANIA_05198 (putative MFS multidrug transporter)
- ANIA_09165 (uncharacterized protein)
- ANIA_02875 (fructose-bisphosphate aldolase FBA1)
- ANIA_04250 (putative mitochondrial carrier protein (Ymc1))
- ANIA_05656 (MFS transporter)
- AN3663
- amcA (protein amc-1)

Identifier: GO:0003333
Synonyms: amino acid membrane transport
Parent terms: is a amino acid transport; is a transmembrane transport
Child terms with annotated genes: aspartate transmembrane transport (4); amino acid export across plasma membrane (1); amino acid transmembrane export from vacuole (9); amino acid transmembrane import into vacuole (2); vacuolar amino acid transmembrane transport (4); serine import into mitochondrion (1); L-alpha-amino acid transmembrane transport (34); glycine import into mitochondrion (1); basic amino acid transmembrane transport (15)
